GO Biological Process Annotations 2015
Organism: Homo sapiens
Source: Harmonizome

'de novo' nad biosynthetic process: AFMID, HAAO, KMO, KYNU
  The chemical reactions and pathways resulting in the formation of nicotinamide adenine dinucleotide (NAD), beginning with the synthesis of tryptophan or aspartate from simpler precursors; biosynthesis may be of either the oxidized form, NAD, or the reduced form, NADH. (Gene Ontology, GO_0034627)
glycerol-3-phosphate biosynthetic process: GK
  The chemical reactions and pathways resulting in the formation of glycerol-3-phosphate, a phosphoric monoester of glycerol. (Gene Ontology, GO_0046167)
flavin-containing compound biosynthetic process: FLAD1, RFK
  The chemical reactions and pathways resulting in the formation of a flavin, any derivative of the dimethylisoalloxazine (7,8-dimethylbenzo[g]pteridine-2,4(3H,10H)-dione) skeleton, with a substituent on the 10 position. (Gene Ontology, GO_0042727)
nephron tubule epithelial cell differentiation: MEF2C, MTSS1
  The process in which relatively unspecialized cells acquire specialized structural and/or functional features that characterize the cells of the nephron tubule as it progresses from its formation to the mature state. (Gene Ontology, GO_0072160)
basophil activation: PI4K2A, PRG3
  The change in morphology and behavior of a basophil resulting from exposure to a cytokine, chemokine, soluble factor, or to (at least in mammals) an antigen which the basophil has specifically bound via IgE bound to Fc-epsilonRI receptors. (Gene Ontology, GO_0045575)
nipple sheath formation: PTHLH
  The developmental process pertaining to the initial formation of the nipple sheath from the unspecified epidermis. This process begins with a circular ingrowth of the epidermis around the region of the mammary sprout. It ends before the region begins to elevate. (Gene Ontology, GO_0060659)
piecemeal microautophagy of nucleus: ATG7, ATG9A
  Degradation of a cell nucleus by microautophagy. (Gene Ontology, GO_0034727)
positive regulation of peptidyl-serine dephosphorylation: DUSP26, PPP1R15A
  Any process that activates or increases the frequency, rate or extent of peptidyl-serine dephosphorylation. (Gene Ontology, GO_1902310)
myosin filament assembly: MYBPC3, MYH11, RAP1GDS1, TCAP, TTN
  The aggregation, arrangement and bonding together of a filament composed of myosin molecules. (Gene Ontology, GO_0031034)
dgtp catabolic process: NUDT1, NUDT15, SAMHD1
  The chemical reactions and pathways resulting in the breakdown of dGTP, guanosine triphosphate. (Gene Ontology, GO_0006203)
ether biosynthetic process: AGPS, FAR1, FAR2, GNPAT, PEX7
  The chemical reactions and pathways resulting in the formation of ether. (Gene Ontology, GO_1901503)
farnesol catabolic process: AKR1B10, AKR1C3
  The chemical reactions and pathways resulting in the breakdown of the sesquiterpenoid alcohol farnesol, 3,7,11-trimethyl-2,6,10,dodecatrien-1-ol. (Gene Ontology, GO_0016488)
thioester transport: SLC33A1
  The directed movement of a thioester into, out of or within a cell, or between cells, by means of some agent such as a transporter or pore. (Gene Ontology, GO_1901337)
gonadotropin secretion: TBX3, TMF1
  The regulated release of a gonadotropin, any hormone that stimulates the gonads, especially follicle-stimulating hormone and luteinizing hormone. (Gene Ontology, GO_0032274)
contact inhibition: PTPRJ, TSPO, YAP1
  The cellular process in which cells stop growing or dividing in response to increased cell density. (Gene Ontology, GO_0060242)
hexose phosphate transport: G6PC1, G6PC3, SLC17A3, SLC37A4
  The directed movement of hexose phosphate into, out of or within a cell, or between cells, by means of some agent such as a transporter or pore. (Gene Ontology, GO_0015712)
cell proliferation in bone marrow: ACE
  The multiplication or reproduction of cells, resulting in the expansion of a cell population in the bone marrow. (Gene Ontology, GO_0071838)
cellular response to amine stimulus: ASS1, UROS
  Any process that results in a change in state or activity of a cell (in terms of movement, secretion, enzyme production, gene expression, etc.) as a result of an amine stimulus. An amine is a compound formally derived from ammonia by replacing one, two or three hydrogen atoms by hydrocarbyl groups. (Gene Ontology, GO_0071418)
skeletal muscle thin filament assembly: ACTA1, ACTC1, PROX1, TCAP, TTN
  The aggregation, arrangement and bonding together of proteins to form the actin-based thin filaments of myofibrils in skeletal muscle. (Gene Ontology, GO_0030240)
positive regulation of cytokine activity: NRP1
  Any process that increases the rate, frequency or extent of the activity of a molecule that controls the survival, growth, differentiation and effector function of tissues and cells. (Gene Ontology, GO_0060301)
regulation of keratinocyte migration: ADAM9, FGF10, FGF7, HBEGF, MMP9
  Any process that modulates the frequency, rate or extent of keratinocyte migration. (Gene Ontology, GO_0051547)
response to clozapine: PRKACB
  Any process that results in a change in state or activity of a cell or an organism (in terms of movement, secretion, enzyme production, gene expression, etc.) as a result of a clozapine stimulus. (Gene Ontology, GO_0097338)
rig-i signaling pathway: RIGI, LSM14A, MAVS
  Any series of molecular signals generated as a consequence of the cytoplasmic pattern recognition receptor (PRR) RIG-1 (also known as DDX58) binding to viral RNA. RIG-I detects RNA synthesized during active viral replication and triggers a signaling pathway to protect the host against viral infection, for example by inducing the expression of antiviral cytokines. (Gene Ontology, GO_0039529)
neural crest cell fate specification: GSC
  The process in which a cell becomes capable of differentiating autonomously into a neural crest cell in an environment that is neutral with respect to the developmental pathway; upon specification, the cell fate can be reversed. (Gene Ontology, GO_0014036)
aspartate catabolic process: ASPA, GOT1, GOT2
  The chemical reactions and pathways resulting in the breakdown of aspartate, the anion derived from aspartic acid, 2-aminobutanedioic acid. (Gene Ontology, GO_0006533)
radial pattern formation: NR2F2
  The regionalization process that results in defined areas around a point in which specific types of cell differentiation will occur. (Gene Ontology, GO_0009956)
asymmetric cell division: ACTR2, ACTR3, DICER1, PARD3, RGS14
  The asymmetric division of cells to produce two daughter cells with different developmental potentials. It is of fundamental significance for the generation of cell diversity. (Gene Ontology, GO_0008356)
cellular response to jasmonic acid stimulus: AKR1C1, AKR1C2, AKR1C3, AKR1C4
  Any process that results in a change in state or activity of a cell (in terms of movement, secretion, enzyme production, gene expression, etc.) as a result of a jasmonic acid stimulus. (Gene Ontology, GO_0071395)
pyridine-containing compound catabolic process: ASPDH, MTAP, NUDT12, PDXP, PNP, QPRT
  The chemical reactions and pathways resulting in the breakdown of a pyridine-containing compound, i.e. any compound that contains pyridine or a formal derivative thereof. (Gene Ontology, GO_0072526)
tongue morphogenesis: CYP26B1, HOXC13, KRT13, TBX1
  The process in which the anatomical structures of the tongue are generated and organized. The tongue is the movable, muscular organ on the floor of the mouth of most vertebrates, in man other mammals is the principal organ of taste, aids in the prehension of food, in swallowing, and in modifying the voice as in speech. (Gene Ontology, GO_0043587)
